Organism: Homo sapiens
Source: Harmonizome dataset COMPARTMENTS Text-mining Protein Localization Evidence Scores
Set type: cellular component
Association: protein-cellular component associations from automated text-mining of biomedical literature
Measurement: association by text-mining

Genes (646):
SYP SYN1 SYT1 SV2A SLC17A7 RAB3A SLC18A2 VAPA VWF SLC18A3 VAMP2 NSF SYN3 SLC17A6 SNAP91 STX1A SLC32A1 SYN2 SV2B DNAJC6 DNAJC5 F8 SH3GL2 SELP AMPH
UNC13B MYO1G SYNJ1 STXBP1 SV2C SYT2 MARCHF7 SLC30A3 SLC17A8 AKAP13 DNAH8 BSN RPH3A RIMS1 ARHGAP45 HSPA8 UNC13A STON2 SYNPR VAMP1 AP2B1 SNAP23 CHAT AP2M1 ATP12A
ATP4A EPS15 HAS1 CLINT1 TH KIF1A DNM1 GAD2 AP1M2 SYT3 TF NPS SYT4 TAC1 VAMP3 BDNF CALM3 CALM1 CALM2 SNAP25 KRT38 FIG4 PPFIA3 SNAPIN RAB1B
ACHE RAP2B SAR1A ARF3 GAK OTOF DBH TFRC PPFIA1 HLA-A CALCA HBA2 HBA1 NGF RAB3C SVOP NAPA NECAP1 ANGPT2 HIP1 NDUFB11 RAB3B MGAM HIP1R SCG2
ADAMTS13 CPLX1 EPN1 SYT7 PACSIN1 ERC1 PCLO DTNBP1 AP1S1 SYNGR2 SRC NPY CHGA SYT11 RAB3D CLCN3 DNM2 SLC18A1 ARF1 SLC10A4 PACSIN3 STX1B RAB27A NCS1 RABEP1
AP1M1 ARRB1 INS AFTPH DMXL2 ATP11A SYNGR3 PICALM M6PR KRT37 CLTB PVALB NTS SYNJ2 GGA2 CHGB GGA1 CDKN2A SST SYNRG ARRB2 CACNA1B CSN1S1 HSPA4 KRT36
HTT GSTA2 DNMBP BCHE RAB3GAP1 SYBU BIN1 CCK GSTA3 GSTA4 VIP DAB2 GSTA1 NLGN1 RAB5A TGOLN2 CALB1 ITSN1 SVOPL STX4 EEA1 DDC ANXA6 IGKV1-17 SLC6A1
SLC6A4 SYT6 CPLX2 RALA SYT5 ATP6V0A1 CAMK1 ADRB2 CD34 AP2A1 MYO6 SNCB RGS19 CD63 CDK5 IGF2R KIF1B RAC2 MAP2 AP2S1 PDYN RCAN1 SYTL4 SNCAIP PGRMC1
VTI1B GSTM1 STX6 PLA2G1B CALB2 SEPTIN3 RAB15 PLEK SNX9 CAMK2G RCAN2 TFAP2A GRM7 MBOAT2 LRRK2 VAMP4 SYT9 TPH1 CAV1 HLA-C YKT6 SH3GL3 GPHN INPP5A MYO5A
GP2 ADORA3 SLC5A7 GAD1 DNAJC5B FURIN SCAMP1 SEPTIN5 CTTN ARHGAP23 AQP6 ALB SLC1A3 OPRM1 ARF6 UNC13C ANXA2 GNRH1 ERC2 PLAT GAL CDH5 CPE AP1S2 INPPL1
CERK INPP5K AP3M2 CSNK1G2 FGF22 SELPLG SELE RIMS2 ARHGAP20 SNCG STX3 SCYL2 CASK DNAJB1 ENO2 FN1 DNM3 STXBP5 SYT14 DENND4A ARHGAP25 P2RX1 PI4K2A ARHGAP12 CXCL8
ARHGAP19 SGTA RBFOX3 DYDC1 GAP43 UGT2B17 CTSD SPNS3 SEC14L1 SERPINA4 SYT12 STX19 CSNK1G1 SLC17A9 RIMS3 NTF3 ACE GDI1 LDLR LAMP1 UNC93A OCRL STX2 ARHGAP17 FCHO1
GRIA1 CLTC SLC22A25 FBXW9 GRIN2B ARHGAP22 MARCKS TOR1A SUPT20H GRK2 OXER1 ARHGAP9 AAK1 GGA3 PRDM11 SEPTIN6 VCAM1 MMRN1 LRRN3 SLC22A24 CAPS2 ADCY2 GFAP NPDC1 TECTA
SERPINA3 ATP6AP1 EPN2 SH3GL1 POU4F2 SLC6A17 KIF3A SYPL1 GDI2 SRGAP1 RAB4B CYYR1 CWC15 PIP5K1C POU4F1 PIGR MUSK SLC22A23 CHRNA4 INPP5D NCAM1 ADRA2B MAOA FGF2 DOC2A
ARHGAP6 WDR7 ITSN2 CRLF3 ICAM1 AP1S3 RPH3AL MCAM ARHGAP26 SRCIN1 SLC4A8 RAB10 RAB8A GMIP SLC1A2 ATP6V1H ECE1 SNX21 PIP4K2A PNMT SYNGR1 NES LYVE1 PROM1 A2M
CORO7 PNCK GRIN2A CDK16 HCRT ALPP ALPG TRH ALPL ICA1 MT3 VAMP8 SLC6A5 INSR LDLRAP1 MAMDC4 BLOC1S5 KDR APP NECAP2 CLVS1 UNC13D STON1 CA4 CTBP2
SYT10 TRIM9 CAV2 GHRL FTH1 POTEI TRPV1 GRM3 BTBD9 DLG4 AGTR1 ACT TNS1 WASHC4 POTEF CD4 MNX1 GDNF GOLPH3 NAV2 RAB8B ZNRF2 FBXL20 DCLK1 TRPM7
NRXN1 RALGDS MAPT CHN1 SGTB GLS2 ARHGAP18 ST8SIA5 PPT1 ARHGAP27 KIRREL1 CDC42 GNAQ ABCA7 HPCA FTL HAP1 THY1 AP1G1 KCNJ13 KIF5B SLC17A5 NRN1 SLC9A6 MADD
POMC WASL TCIRG1 SRGAP3 AP3B2 P2RX3 KIF1C NOS3 NTF4 ZNRF1 NEXN ACTG2 ACSL4 NAPG DRD2 GLB1 BICD1 ARHGAP15 REPS1 SLC1A4 FOS ANAPC7 ARHGAP24 AKT1 GDF5
KLF2 AP2A2 PRRT2 IGLV1-50 TAP1 SNRNP40 SLC22A20P ARHGAP5 KCNC4 ARHGAP1 HGS GLS STXBP3 PRAF2 OGT DNM1L OPHN1 GCDH P2RX2 RHOU PRB3 UTY TSPAN7 SLC2A8 SLC2A12
CD207 C19orf48P DHX9 ARHGAP4 HAL PIK3R1 PIK3R2 CD80 MAFG AP1B1 CST3 ARHGAP10 MIDN STARD8 CHN2 ARHGAP21 ANGPT1 ABCB11 DHX36 CSTA FLT1 RACGAP1 ST8SIA6 SLC9B2 TSR2
KRT32 SCNN1G KRT35 KIF13A CERS2 TRAC RAB37 SIGLEC7 FUT9 TXNDC17 IGFBP7 LY9 AP1AR ADORA2B MAFF DDX56 CCL26 PDPN ERVW-1 PDCD6IP GCM2 THBD SPAM1 TIE1 F7
ST8SIA4 VEGFA EDN1 ULBP2 KRT75 TNFRSF11B BOLL GABRA1 BCL2A1 RD3 MAF PDGFB FUT6 ANXA8 KRT31 IL11 CLEC11A ENG HYAL1 PRKD2 CTSH SOS1 ECE2 DDX1 PLG
PPAN PROX1 NTSR1 F2R TFPI TECR CDK20 DVL2 GADD45A GSAP HLA-DQB1 MAFB NEUROG1 RPS13 RTN1 ITGA2 ST8SIA2 CABIN1 SPINT1 TFIP11 KRT83 NDN S100A10 HLA-DRB1 CAT
GLA DRD3 C2 OSGEP DRD4 CYP1A2 ARF5 ARF4 HPD TSR1 RER1 CTSL HLA-B NT5C1A DDIT3 KCNJ4 SNX17 TNF DKK3 ECM1 TARP FYB1 IGLL5 IL4R CD19
CTSB F2RL1 PER3 SLPI IL2 VEZF1 FGF1 CLCN2 SH2D1A PCSK6 CD36 MSMB S1PR3 HCFC1 C4A CACNA1G EDA AMPD2 SORL1 KCNJ3 APLNR

Set: clathrin-coated vesicle
A vesicle with a coat formed of clathrin connected to the membrane via one of the clathrin adaptor complexes. (Gene Ontology, GO_0030136)
